Organism: Homo sapiens
Source: Enrichr library Rummagene transcription factors
Set type: gene sets mined from supplementary tables of open-access papers
Resource: https://rummagene.com/

Genes (164):
HELLS, HMGA1, XRN2, ILF3, ATAD2, MSH4, RCC1, NPM1, RPL3, DDX5, CDT1, COX5A, ATP5F1EP2, NME1, DNAJB4, GNAS, SPHK2, STX12, RPLP1, GDF9, GTF3C4, RBKS, LNPEP, SARS2, TOE1,
PRKDC, ABCB8, SLC9A8, PLA2G6, RPS27A, GMFB, NEK8, CACYBP, MYO1G, SLC25A10, FCHSD2, RAB34, AHI1, ZNHIT2, PLK4, AMH, SLC33A1, SUMF1, NFE2L1, SS18, GTF2IRD2B, CSNK2A3, NUP50, SLC16A1, RPS12,
POLR3B, KBTBD3, MAP3K12, TARBP2, ST13, ADPGK, DBR1, RLBP1, NDOR1, TCEA1, RPL7, KLF16, PNPLA2, NVL, RPL23A, FNBP4, HSPD1, RNMT, SLC7A6, RPS14, LMAN2, TBC1D17, EEF1A1P5, MTHFD1, ESPL1,
KCNK5, INCENP, CRAT, RNF41, ST13P4, RRM2, AURKB, SAMD10, MUTYH, MMP14, FN1, LMLN, RPS19, RPL23, RPLP2, MAF1, CCNI, STC2, DDX31, CETN3, POGLUT2, BRD8, RGS14, KIF20A, RPL37,
XPO5, CCND1, SLBP, SOS1, KIFC1, MCM6, AGPAT5, SLC6A9, HMMR, SNRPE, CSDE1, LUC7L, B3GNT7, DTL, RPL28, EIF4A2, RDH10, GMPS, RAB25, GTF2IRD2, ZFP36L2, WEE1, BIVM, S100A13, BLM,
SP1, SCAMP4, RPL18, SMARCAD1, ZBTB37, SF3A2, TUBA3D, SLC5A5, RPS25, CFL1, JUNB, MCM4, ENO3, TUBA3C, PASK, MTHFD1L, SLC3A2, SESN2, MCM5, NDUFS1, PRPF38B, ZMYND12, KCTD9, RPS3, CSNK2A1,
TRIP13, PTBP1, EEF1A1, ADHFE1, SNRPA1, IPMK, KIN, PSAT1, ATP5F1E, TACC3, ST13P5, RPS11, DYNC2I2, HSPE1

Gene set: PMC8561673-NIHMS1742950-supplement-Table S7.xlsx-Housekeeping MYC ProxTubGenes-MYC-target Genes MYC
Study: PMC8561673
